# WHIM syndrome

Organism: Homo sapiens
Source: GenCC gene-disease validity submissions

Genes (1):
- CXCR4 (C-X-C motif chemokine receptor 4): definitive (autosomal dominant, ClinGen) PMID:9570576 PMID:12692554

Identifier: MONDO:0023880
